# Polymorphonuclear neutrophil, Lung

Organism: Mus musculus
Source: CellMarker 2.0
Tissue: Lung
Condition: normal

Marker genes (1):
- Gsr (glutathione reductase): reported as Gr-1; experiment (PMID 11591793)

Cell Ontology: CL:0000096
Papers: Constitutive expression of macrophage-inflammatory protein 2 (MIP-2) mRNA in bone marrow gives rise to peripheral neutrophils with preformed MIP-2 protein. Journal of immunology (Baltimore, Md. : 1950) 2001 (PMID 11591793)
